# nerves, small intestine

Organism: Homo sapiens
Source: Human Reference Atlas ASCT+B tables
Organ: small intestine

Protein markers (3):
- UCHL1 (ubiquitin C-terminal hydrolase L1)
- CD274 (CD274 molecule)
- NCAM1 (neural cell adhesion molecule 1)

Located in: Lamina propria/Gut associated lymphoid tissue (GALT); submucosa; muscularis externa; myenteric plexus of Auerbach; submucosal plexus of Meissner; circular/longitudinal muscle
